Organism: Canis lupus familiaris
Source: Gene Ontology annotations
Aspect: biological process
Evidence codes: IEA electronic annotation

Genes annotated directly (1):
- B2M (beta-2-microglobulin): involved in, IEA

GO term: negative regulation of forebrain neuron differentiation
Any process that stops, prevents or reduces the frequency, rate or extent of forebrain neuron differentiation.
Identifier: GO:2000978
Parent terms: is a negative regulation of neuron differentiation; is a regulation of forebrain neuron differentiation
Regulates: negatively regulates forebrain neuron differentiation
